miR-494-3p
Homo sapiens, TargetScan Human 7.2

Method: predicted from conserved seed matches in 3' UTRs; 8mer sites are usually the strongest, then 7mer-m8 and 7mer-A1

Predicted targets whose best site is 7mer-a1 (96):
- ACTR3 (actin related protein 3)
- AGFG1 (ArfGAP with FG repeats 1)
- ALG14 (ALG14 UDP-N-acetylglucosaminyltransferase subunit)
- AP5M1 (adaptor related protein complex 5 subunit mu 1)
- APC (APC regulator of Wnt signaling pathway)
- ARHGAP19 (Rho GTPase activating protein 19)
- ARPP19 (cAMP regulated phosphoprotein 19)
- BCL2L11 (BCL2 like 11)
- BDNF (brain derived neurotrophic factor)
- BTAF1 (B-TFIID TATA-box binding protein associated factor 1)
- CCDC171 (coiled-coil domain containing 171)
- CD3G (CD3 gamma subunit of T-cell receptor complex)
- CDK6 (cyclin dependent kinase 6)
- CLASP1 (cytoplasmic linker associated protein 1)
- CLUH (CLUH binding protein of NUMT mRNA)
- CNBP (CCHC-type zinc finger nucleic acid binding protein)
- CNOT7 (CCR4-NOT transcription complex subunit 7)
- CTNNA2 (catenin alpha 2)
- CXCR5 (C-X-C motif chemokine receptor 5)
- CYFIP2 (cytoplasmic FMR1 interacting protein 2)
- DCAF7 (DDB1 and CUL4 associated factor 7)
- DHX40 (DEAH-box helicase 40)
- DIRAS2 (DIRAS family GTPase 2)
- DLD (dihydrolipoamide dehydrogenase)
- DPYSL2 (dihydropyrimidinase like 2)
- FAM171B (family with sequence similarity 171 member B)
- FGF7 (fibroblast growth factor 7)
- FOXD3 (forkhead box D3)
- FSTL4 (follistatin like 4)
- GATAD2B (GATA zinc finger domain containing 2B)
- GDNF (glial cell derived neurotrophic factor)
- GHR (growth hormone receptor)
- GNPNAT1 (glucosamine-phosphate N-acetyltransferase 1)
- GPR137C (G protein-coupled receptor 137C)
- GRIN2A (glutamate ionotropic receptor NMDA type subunit 2A)
- IMPACT (impact RWD domain protein)
- IRS1 (insulin receptor substrate 1)
- JADE2 (jade family PHD finger 2)
- KCMF1 (potassium channel modulatory factor 1)
- KIF2A (kinesin family member 2A)
- KLF7 (KLF transcription factor 7)
- KLHL6 (kelch like family member 6)
- KRT85 (keratin 85)
- LDLRAP1 (low density lipoprotein receptor adaptor protein 1)
- LGALSL (galectin like)
- LRRC4C (leucine rich repeat containing 4C)
- LRTM2 (leucine rich repeat transmembrane protein 2)
- MDM4 (MDM4 regulator of p53)
- MINDY1 (MINDY lysine 48 deubiquitinase 1)
- MYO10 (myosin X)
- NCKAP1L (NCK associated protein 1 like)
- NEGR1 (neuronal growth regulator 1)
- NFAT5 (nuclear factor of activated T cells 5)
- NFE2L1 (NFE2 like bZIP transcription factor 1)
- NKAP (NFKB activating protein)
- NSD1 (nuclear receptor binding SET domain protein 1)
- OPCML (opioid binding protein/cell adhesion molecule like)
- ORAI3 (ORAI calcium release-activated calcium modulator 3)
- OTUD4 (OTU deubiquitinase 4)
- PIP4K2B (phosphatidylinositol-5-phosphate 4-kinase type 2 beta)
- PKNOX1 (PBX/knotted 1 homeobox 1)
- PLCXD3 (phosphatidylinositol specific phospholipase C X domain containing 3)
- PRKAB2 (protein kinase AMP-activated non-catalytic subunit beta 2)
- PTCHD1 (patched domain containing 1)
- PTPN11 (protein tyrosine phosphatase non-receptor type 11)
- RAB2B (RAB2B, member RAS oncogene family)
- RAD54L2 (RAD54 like 2)
- RAP2B (RAP2B, member of RAS oncogene family)
- RBM48 (RNA binding motif protein 48)
- RNF152 (ring finger protein 152)
- RPS6KA3 (ribosomal protein S6 kinase A3)
- RTF1 (RTF1 homolog, Paf1/RNA polymerase II complex component)
- SCYL3 (SCY1 like pseudokinase 3)
- SLC22A17 (solute carrier family 22 member 17)
- SMARCA5 (SNF2 related chromatin remodeling ATPase 5)
- SPATS2 (spermatogenesis associated serine rich 2)
- SPPL3 (signal peptide peptidase like 3)
- SPTSSA (serine palmitoyltransferase small subunit A)
- TAF4B (TATA-box binding protein associated factor 4b)
- TBC1D8 (TBC1 domain family member 8)
- TBL1X (transducin beta like 1 X-linked)
- TMEM170A (transmembrane protein 170A)
- TMEM70 (transmembrane protein 70)
- TOR1A (torsin family 1 member A)
- TRAF3 (TNF receptor associated factor 3)
- VCAN (versican)
- XIAP (X-linked inhibitor of apoptosis)
- XKR9 (XK related 9)
- XXYLT1 (xyloside xylosyltransferase 1)
- YBX1 (Y-box binding protein 1)
- ZBTB10 (zinc finger and BTB domain containing 10)
- ZDHHC13 (zDHHC palmitoyltransferase 13)
- ZMAT2 (zinc finger matrin-type 2)
- ZMYM3 (zinc finger MYM-type containing 3)
- ZNF641 (zinc finger protein 641)
- ZNF770 (zinc finger protein 770)

Predicted targets whose best site is 7mer-m8 (260):
AC026703.1, H3-3B, MBTPS2, BMPR1A, DPYSL3, TSPOAP1, NPAS3, SIRT3, COL8A1, ZC3H12B, SVEP1, RPRD1A, ARHGEF17, C3orf62, HTRA1, GMEB1, PRMT6, CTDSP1, GEMIN8, ABHD18, VMA22, C1QTNF7, NSG2, SIK2, GALNT7,
TNIK, NPR3, ZBTB43, FOXJ2, RANBP6, MARCHF7, WWC2, FBN1, CDH4, SFSWAP, ADCY5, BRMS1L, UBE2K, GRIK2, TSC22D2, EIF1B, LMOD2, EIF5, GLI3, BLOC1S5, GREM2, LANCL2, TLNRD1, SACK1A, GTF3C6,
CAMK1, MATCAP2, IARS1, SHC3, ADCY6, SLIT2, PRRG1, JUND, SMARCE1, PYGO1, AC005726.1, DMWD, MCC, CLPB, PRR14, RTCB, ERO1B, HOXB5, PPM1D, KLHL8, RALGAPA2, MAT2A, GOSR1, POLR3H, FZD2,
CTDSPL2, RNF20, WDR83OS, TAOK1, ARFGEF3, CCNT1, POLR1C, PCSK1, TANC2, USP31, CDK4, YTHDF2, EN2, SLC7A2, KNTC1, ZIC2, PTPRB, PPP4R1L, CACNA1C, WDR45B, HMGB3, MPLKIP, RBM23, WDR37, NABP1,
CAMK2D, GK5, FOXJ3, GABRA5, GAN, FBXO9, PYURF, SERP1, PARP16, UBTD2, HIF1A, ZZZ3, EMC7, NPAS2, CCDC186, EIF3M, CEP76, CAND1, HEPHL1, ANKRD17, OTUD3, AGO3, ARHGAP26, NHERF2, STAU2,
ATL3, SGK3, KDM5C, MBD5, BNC2, DCP2, PDGFA, CNIH1, SIPA1L3, PGK1, CEP41, FBXO34, CLPTM1L, BCKDHB, ARID4B, CCNY, TCF7L2, TSC22D1, NAALADL2, HAS2, TNFRSF9, DSCAML1, FGFR2, CELF1, SNIP1,
SLC4A4, ARHGAP36, ZNF639, TRAF3IP2, C1orf87, SSX2IP, ZNF704, TYRO3, ZBTB20, GGNBP2, LUC7L3, MEGF9, MTCL1, PITX2, MRPS23, KIT, RBM18, ABI2, CWC15, UBE2I, DCP1B, PURB, UBN2, RAD51D, LMX1A,
LOC101927727, CACYBP, ACTRT3, RWDD4, RASGRF1, GABPB2, TRERF1, BCKDK, SART3, CBX3, CA5B, YY1, MAP2K6, PPP2R2B, CELF2, ATP10A, ENAH, CTIF, PTCHD3, SAMD1, XKR4, EIF5A2, RORA, LMO1, ARHGEF12,
GRIK3, BMAL1, NR6A1, PLCB1, PDGFRA, PFDN4, RSKR, SETD7, YAF2, SYNE2, MMGT1, FBXO11, SLC25A16, WNT3, MGA, STAMBPL1, ADAM10, CEP57L1, USP48, KCNK1, ECD, GRM1, STAC2, ATF3, SLC39A1,
TMX3, RORB, ACP1, HS3ST3B1, PBRM1, YIPF4, SRSF7, GCA, LCOR, EVI5, VPS26B, PINX1, SZRD1, HTRA3, SNTB2, SLC35G1, LUM, ERLIN2, PRICKLE2, BBC3, KIAA1549, NFIC, FUT8, ITGA10, ULK2,
C9, OSBPL6, ZNF621, ADARB2, CDS1, LRP1B, C8orf44-SGK3, KCTD10, SHANK3, SZT2

Predicted targets whose best site is 8mer (271):
CLOCK, NR2C1, NOVA1, ROCK1, MSL2, GTF2E1, ZNF292, IL6ST, TMEM154, STRIP2, NUP88, MTDH, TSHR, ANKS1B, DENND6A, FAM204A, SLC25A51, UBR2, ELF2, CGGBP1, YEATS2, LAMP5, PAWR, G3BP1, CKS1B,
IGF1R, GRK3, CBLL1, MCTP1, PITPNB, AVL9, CAV2, ITGB3BP, HIVEP1, PLEKHA2, ASXL2, NFIB, AK5, PPARGC1A, NETO2, CNR1, GLIS3, APTX, BRIP1, ANKHD1, USP47, PEX26, F11R, TSHZ2, CYSTM1,
DNAL1, CXXC4, ANKRD50, SLC30A4, HMGCS1, ZNF623, RAB5A, HHIP, MTF1, BHLHE40, CHD1, H3-3A, AGO1, RYBP, ARHGAP5, LEFTY2, SRP9, TRPM3, MOSPD2, SLC26A3, AKT3, EMSY, BEND6, TRIM44, AGO4,
RAPH1, RDH10, DCLK1, STT3B, GUCY1A2, PLEKHH1, PHOX2B, SFPQ, KLRC4, KDM5B, NDUFC2-KCTD14, HSPA13, RUFY1, SERINC4, STXBP6, ACBD4, SHOC2, IGF2BP1, SOCS6, MORF4L2, SNX13, PPP1R3E, ELOVL5, PDCL3, PCDH10,
MRPL45, SYNCRIP, ATP8A2, FYB1, PTPN12, AL590452.1, AFG2A, TAOK3, SUV39H2, RCAN2, HNRNPA3, ARFGEF1, CSNK1G1, MACC1, SOCS5, ENSG00000111780, PRPF40A, PRDM6, PGPEP1L, BMPR2, CSRNP3, HSPA12A, DLGAP1, PTEN, COA4,
RBM39, USB1, RB1CC1, DSG2, WASL, ZFX, QTMAN, TTC39C, SMAD9, UPF2, ELL, SEMA3A, MINDY2, NHLH2, MAPK10, SLC9A7, PRRC2B, G3BP2, GRINA, SAP18, RAD23B, IRAK3, RRM2B, ZNF207, CUL4A,
CXCL13, ARCN1, ACVR1C, CNKSR3, ASXL3, NEXMIF, IKZF3, DHX33, CDCA2, PROS1, HAPSTR1, DNAJC30, SCARB2, ZNF793, NOCT, TRPS1, STRBP, BACH1, SLC46A3, LYSMD3, KPNA1, SLC25A40, IL12B, DBX2, ZNF668,
DBR1, SCD5, TMEM255A, VASH2, SLA2, PLEKHA8, SAR1B, LMOD3, C1orf122, ESRRG, MMD, RPP14, EMC2, SIRT1, APLN, FHOD3, JAKMIP2, TMEM135, UBXN2A, RAB5B, UBP1, CBS, YIPF6, UNC45B, CADM1,
DCBLD2, GULP1, NRG3, NADK, CCNT2, TBC1D4, PPWD1, NNT, LIF, RRP8, PHF8, CAST, ZNF281, HCFC2, SHTN1, TACC2, KLF11, SHROOM3, WNT2B, ZC3H7A, ZRANB3, ILDR1, CFTR, CRISPLD1, ELF1,
ZFHX3, P4HA1, CCND2, DNAJA2, PLA2G12B, SLC35F5, UBQLN1, IGDCC4, SRFBP1, GDAP1, LOC730098, ZFHX4, P4HA2, ELP1, GATC, NMNAT2, PHF24, GIPC2, PIGM, SLC38A2, ITGB1BP1, EIF1, GPR158, MTUS1, KIF5C,
PSD3, PNOC, ATRX, KCTD14, NUTF2, BCAP29, C17orf100, IGF1, PTPN14, CAMK1D, UFL1, B3GALT2, SUN1, RTKN2, CPT1A, MSANTD2, DSEL, TOR1AIP1, CUL3, TACC1, ATXN3
